# POU-specific

Organism: Homo sapiens
Source: Harmonizome dataset InterPro Predicted Protein Domain Annotations
Set type: protein domain
Association: protein-protein domain associations by sequence similarity to domain signatures
Measurement: association by computational motif search

Genes (16):
- POU1F1 (POU class 1 homeobox 1)
- POU2F1 (POU class 2 homeobox 1)
- POU2F2 (POU class 2 homeobox 2)
- POU2F3 (POU class 2 homeobox 3)
- POU3F1 (POU class 3 homeobox 1)
- POU3F2 (POU class 3 homeobox 2)
- POU3F3 (POU class 3 homeobox 3)
- POU3F4 (POU class 3 homeobox 4)
- POU4F1 (POU class 4 homeobox 1)
- POU4F2 (POU class 4 homeobox 2)
- POU4F3 (POU class 4 homeobox 3)
- POU5F1 (POU class 5 homeobox 1)
- POU5F1B (POU class 5 homeobox 1B)
- POU5F2 (POU domain class 5, transcription factor 2)
- POU6F1 (POU class 6 homeobox 1)
- POU6F2 (POU class 6 homeobox 2)

Link: https://www.ebi.ac.uk/interpro/entry/IPR000327
